# DNA clamp loader activity

Organism: Xenopus tropicalis
Source: Gene Ontology annotations
Aspect: molecular function
Evidence codes: IBA biological aspect of ancestor; IEA electronic annotation

Facilitating the opening of the ring structure of the PCNA complex, or any of the related sliding clamp complexes, and their closing around the DNA duplex, driven by ATP hydrolysis.

Genes annotated directly (3):
- chtf18 (chromosome transmission fidelity factor 18): enables, IEA | contributes to, IBA
- rad17 (RAD17 checkpoint clamp loader component): enables, IEA
- rfc1 (replication factor C subunit 1): enables, IEA

Genes annotated directly: contributes to, IBA (4):
rfc5, rfc2, rfc4, rfc3

Identifier: GO:0003689
Synonyms: DNA clamp loading ATPase activity
Parent terms: is a ATP-dependent activity, acting on DNA
